ZNF347 (zinc finger protein 347)
Homo sapiens, ChEA3, Enrichr query co-occurrence library

Content: the 300 genes that most often appear with the factor in gene lists submitted for enrichment analysis

Co-occurring genes (299):
EGR1, ZNF528, ZNF415, ZNF43, ZNF160, ZNF83, ZNF665, ZNF701, PXDN, NCOA3, ZNF471, ZNF493, ZNF320, ZNF404, ZNF439, ZNF611, ZNF606, TCF7L2, ZNF610, DLEC1, LCOR, POPDC1, ZNF573, ZNF813, ZNF253,
ZNF585B, ZNF585A, ZNF772, ZNF568, PIGU, ZNF28, ZNF615, LRIG1, PDPK1, FGFR1, ZNF793, ZNF845, ZNF426, ZNF91, ZNF600, ZNF682, ZNF737, CADPS2, ZNF829, ZNF93, ZNF626, ZNF117, ZNF844, ZFP28, PCDHB16,
ZNF566, ZNF880, ZNF468, ZNF506, ZNF470, ZNF135, ZNF260, ZNF85, POLR1B, SMIM29, MELTF, AURKB, ZNF681, ZNF616, ZNF268, HOOK2, FEM1C, ZNF141, ZFP14, ZNF708, ZNF345, ZNF486, VCAN, THBS1, POLR1G,
ZNF680, ATM, ZNF578, ZFP30, ZNF667, ZNF441, ZNF529, ZSCAN18, ZNF480, CHD6, ZNF677, ZNF700, ZNF841, ZNF354C, ZNF780B, ZNF224, ZNF551, ZNF429, SERPINB8, HECA, PAG1, TXNIP, ZIK1, ZNF226, ZNF420,
ZNF780A, ZNF577, ZNF808, HOOK1, ZNF136, ZNF570, ZNF14, AUTS2, AKAP12, ZNF331, ZNF765, FN1, ABCA1, ZNF107, COLEC11, PCDHGA5, CHD9, LIFR, ITPR2, IL6ST, ZNF302, ZNF836, ABCB1, ZNF605, ARHGAP42,
ZNF431, ZNF256, ZNF287, LPAR1, CXCL10, PKN1, DDX60, ZBTB20, ZNF850, NR3C1, RALGPS2, PLAG1, FZD9, SAMD9L, TMOD2, FADS1, ZNF329, MLF2, ZNF607, ZNF879, ZNF264, PTP4A3, DST, TP53INP1, ZNF569,
IKZF2, NEGR1, ZFP82, CREBRF, HHAT, PDE4B, ZNF790, ZNF559, NFIB, BHLHE40, LYRM7, IFIT1, ZNF382, ZNF234, RORA, GNPDA1, DAB2, ZNF254, BMPR2, CCND2, PHLDA1, ZNF227, ZNF678, ZNF594, ZNF525,
ZNF544, ZNF614, JUN, CDK6, ANK3, SLFN5, SATB1, EFNA2, DDR2, SACS, SLC26A2, ZNF432, ZNF649, ZNF430, AKT3, LOXL2, ZNF175, ZNF300, ZNF283, ZNF549, PLPPR3, CBX5, CEMIP2, IFIT3, MAP1B,
ZNF100, FAT4, ARHGAP29, BNC2, ATRX, UTRN, TNFAIP3, PDE4D, ZNF461, SAMD9, IFI44L, NIBAN1, RIGI, DMTF1, DENND5B, ICE2, ZNF84, ZNF397, UST, BCL11A, ITGA2, ZNF350, CDKN1A, DPYD, ZMAT3,
LPP, MAN2A1, APC, ZNF583, ZNF33A, ZNF45, ZNF704, ZNF816, ZNF417, MME, SGK3, PCMTD1, PGAP1, USP53, SGK1, ROBO1, ZNF608, ZNF502, ZNF542P, TRPS1, ZNF418, COL5A1, MECOM, BMAL2, DPYSL2,
EEA1, BPTF, MYC, SMCHD1, ZNF788P, ZNF273, CPA4, ZNF292, FAR1, ZFP90, VPS13C, MYCBP2, BBX, NRIP1, LNPEP, ZNF571, ZNF567, ZNF613, SEMA5A, ADGRL2, MYO9A, FGD6, ITGB8, MEF2C, MYO10,
C3, ZNF138, GPR155, BBS10, HYCC2, SP100, ZDBF2, CREB5, CAV1, ARID5B, HDAC9, PTPN18, TNRC6B, ZEB1, SLF2, METAP2, ZNF675, ZNF440, BLTP1, ZNF257, TNIK, NBEA, VSIG2, TRIB2
